# iodotyrosine deiodinase activity

Organism: Homo sapiens
Source: Gene Ontology annotations
Aspect: molecular function
Evidence codes: IDA direct assay; IEA electronic annotation; IMP mutant phenotype

Catalyzes the reaction: 2 iodide + L-tyrosine + 2 NADP+ = 3,5-diiodo-L-tyrosine + H+ + 2 NADPH. Note that this activity has only been demonstrated in the direction of 3-deiodination. 3-bromo-L-tyrosine and 3-chloro-L-tyrosine can also be used as substrates.

Genes annotated directly (1):
- IYD (iodotyrosine deiodinase): enables, IDA PMID:15289438; IMP PMID:18434651; IDA PMID:25395621; IDA PMID:28157283; 1 more

Identifier: GO:0140616
Parent terms: is a oxidoreductase activity, acting on X-H and Y-H to form an X-Y bond
